# regulation of NLRP3 inflammasome complex assembly

Organism: Sus scrofa
Source: Gene Ontology annotations
Aspect: biological process
Evidence codes: IEA electronic annotation

Any process that modulates the frequency, rate or extent of NLRP3 inflammasome complex assembly.

Genes annotated directly (1):
- KCNK13 (potassium two pore domain channel subfamily K member 13): involved in, IEA

Further genes annotated to more specific terms (32):
- ABHD17A (abhydrolase domain containing 17A, depalmitoylase)
- ABHD8 (abhydrolase domain containing 8)
- ADCY7 (adenylate cyclase 7)
- BRCC3 (BRCA1/BRCA2-containing complex subunit 3)
- BTK (Bruton tyrosine kinase)
- CASR (calcium sensing receptor)
- DHX33 (DEAH-box helicase 33)
- FBXL2 (F-box and leucine rich repeat protein 2)
- GBP5 (guanylate binding protein 5)
- HSPA8 (heat shock protein family A (Hsp70) member 8)
- KCNK6 (potassium two pore domain channel subfamily K member 6)
- LATS1 (large tumor suppressor kinase 1)
- LATS2 (large tumor suppressor kinase 2)
- MARCHF5 (membrane associated ring-CH-type finger 5)
- MARK4 (microtubule affinity regulating kinase 4)
- MAVS (mitochondrial antiviral signaling protein)
- MYD88 (MYD88 innate immune signal transduction adaptor)
- NEK7 (NIMA related kinase 7)
- NLRC3 (NLR family CARD domain containing 3)
- OR6A2 (olfactory receptor family 6 subfamily A member 2)
- P2RX7 (purinergic receptor P2X 7)
- PPP2CA (protein phosphatase 2 catalytic subunit alpha)
- PTPN22 (protein tyrosine phosphatase non-receptor type 22)
- TLR4 (toll like receptor 4)
- TLR6 (toll like receptor 6)
- TLR9 (toll like receptor 9)
- TREM2 (triggering receptor expressed on myeloid cells 2)
- TRIM65 (tripartite motif containing 65)
- USP50 (ubiquitin specific peptidase 50)
- ZDHHC1 (zinc finger DHHC-type containing 1)
- ZDHHC5 (zinc finger DHHC-type palmitoyltransferase 5)
- ZNFX1 (zinc finger NFX1-type containing 1)

Identifier: GO:1900225
Synonyms: regulation of NALP3 inflammasome complex assembly
Parent terms: is a regulation of protein-containing complex assembly; part of regulation of inflammasome-mediated signaling pathway
Regulates: regulates NLRP3 inflammasome complex assembly
Child terms with annotated genes: negative regulation of NLRP3 inflammasome complex assembly (8); positive regulation of NLRP3 inflammasome complex assembly (24)
